Organism: Homo sapiens
Source: GTRD 20.06 (part 4 of 10)
Method: at least one ChIP-seq meta-cluster of the factor in the promoter, -1000 to +100 bp from the transcription start site

Bound genes, continued:
AL035250.2, ENSG00000232789, DRC11, CTSL, ZNF582, PRR12, CNKSR1, ZSWIM9, ENSG00000237173, CCL18, ENSG00000235645, ENSG00000236255, STAT1, MIR4478, RYR3, GSTO1, CHD1, ATPAF1, EXTL3, KLKP1, KHDRBS3, ENSG00000271727, ARIH1, HOOK3, ENSG00000233703,
RPSAP43, MIR153-2, MIR4679-2, ENSG00000279125, CHAF1A, DDHD2, AC006482.1, ZSCAN4, AC016526.4, PMS1, VPS53, POMGNT2, GALR2, COX4I2, BLCAP, RGS16, PROZ, RN7SL464P, ADRB3, FOXN1, POLR1G, CYB561A3, ENSG00000275503, SEMA6B, ENSG00000255027,
IGHVII-30-1, ZNF189, ITGA9-AS1, VLDLR, INSYN2B, TXNL4B, AC099343.2, HPCA, ZFP28-DT, PAWRP1, OR51A9P, MIER2, COX15, LINC01775, TFB2M, MIR100HG, EOLA1-DT, AC006116.9, DENND2A, ZBTB46, ENSG00000223436, PPP6C, LAMC2, MTA3P1, PF4,
ZNF689, AC010320.3, KCNMA1, ENSG00000211829, KLKB1, NGLY1, ENSG00000279796, GLMP, AC068286.1, FGF22, STIMATE-MUSTN1, TMEM200A, AC016590.1, AL132642.1, IGHD6-13, ENSG00000260123, ZDHHC21, SEM1, ENSG00000269388, CCDC28A, FABP1, RNU1-108P, AP001619.1, AC104794.4, KBTBD2,
AL390778.2, DKK3, LOC100128770, ENSG00000279063, LINC00662, THAP4, FBL, C6orf163, RABGAP1L-AS1, USP7-AS1, KIRREL1, AC009065.1, ENSG00000237379, ENSG00000276375, ZCCHC7, ALKBH3, ENSG00000231569, VASH2, ENSG00000226644, MOB4, AL592114.3, DHFR2, TGFA, PTK2, ATP5PO,
DYNC1LI2-DT, PXDN, ENSG00000244627, ENSG00000257830, IQCE, MYO5C, RNU11, CDC123, NOS1, SMASR, AL033384.2, ENSG00000269711, ENSG00000246263, ENSG00000004866, CRIM1-DT, KIF13B, MARS2, RNA5SP241, PKD2L2, SLC30A7, GPR27, POLE4, ACVR1, MT-TL2, BRSK2,
AC243830.3, GSK3B, RPL19P13, TMEM33, NLGN2, RORA-AS1, CITED4, PSKH2, ENSG00000201581, PARP2, SUPT7L, HSPB6, SNRNP27, TXNDC5, AC005920.1, CLUHP5, AC090193.1, AC025283.2, ZNF350, RPGRIP1, AL133279.2, ANKRD17, XRCC1, ENSG00000213785, HEG1,
NR0B1, SDHC, ZGPAT, LILRA1, SFR1, MISO1, ENSG00000237920, FERD3L, REEP6, GFM1, MYO18A, LHX3, SEPTIN9, ENSG00000230980, STAMBPL1, PABPN1, MED10, MIR4434, AL590867.1, AP003059.2, ENSG00000253288, FRS3, B3GALNT1, CCDC149, AL772202.1,
NCLN, ENSG00000253428, LOC124905258, TDRD3, ULBP1, ADGRF5, MKLN1, GNB2, ZNF92, DCAF6, SNPH, CADM2, ZNF143, PCSK2, THAP11, DCD, SMTN, MIR378C, BIN2, IL17REL, STON1-GTF2A1L, VPS33B, CDC50A, LGR4-AS1, ENSG00000255519,
CYBC1, HES4, YWHAZ, RAET1M, FMR1, ENSG00000265136, ENSG00000251298, ENSG00000183674, RASSF4, LINC03143, RNA5SP446, IPCEF1, NKX2-4, UGT1A5, CSNK1E, ENSG00000232104, ENSG00000257921, ZMIZ2, ARHGAP9, SNORD104, DCAKD, LINC01231, CA10, AHCYL2, C17orf47,
SAP18P1, LPIN2, ATP6V1C2, PSMC1P11, ASPHD1, SSR2, TANK, SLC9A2, PGA3, WSB1, CACNG4, CYSRT1, KCNH6, ENSG00000236258, ENSG00000279946, ENSG00000273571, ENSG00000213655, AP003025.1, KYAT3, TRBVB, BOP1, SFTPA1, GNAI2P2, ENSG00000270202, CD99,
AC025754.1, AC006449.2, LINC02762, ENSG00000261730, FAM114A2, LRRC38, GLP2R, PSME3, ZNF703, CLNK, SUPT16H, PMAIP1, CTBP1-DT, MYADM, UBE2R2, AC091826.2, KAZALD1-DT, RNA5SP469, CYP2A13, WFIKKN2, PRDM16, MAPKAPK5, C4orf46, TPCN2, CSTF2,
VSTM4, ZNF470-DT, LINC02722, KRT26, TRIM41, AC079054.1, SUSD4, DZIP1L, CLMN, ENSG00000227072, ZNF561, ACRBP, GPR161, AC118658.1, HDAC11, C5orf47, PIGO, SEC31A, CCNI, AL122035.1, TNS2-AS1, DPH1, PTPRF, AL355581.1, TRPC4AP,
VTA1, CACNG5, AC010319.5, KHDC1, AC060234.3, MIR4257, ISLR, POMP, FAM234A, MANSC4, ZNF562, AL591719.2, DUBR, BMS1P4-AGAP5, PRPF4, ZNF358, LOC100418723, ENSG00000250354, TFGP1, DUSP19, OXLD1, USP43, MED8, GAP43, LMO4,
MARCHF3, SCOC, SLC2A8, AGBL5, AC103702.1, CAB39, ENSG00000279397, RPL24P4, LRCH3, LINC01849, RNF26, CLIC3, ENSG00000213016, AHNAK2, PRR29, SNORD42A, H2BC10, ENSG00000278877, ZNF883, OR1I1, LRRC75A, ENSG00000259788, CELF3, GCH1, ENSG00000204860,
XRCC6P3, ANGPTL6, FCRL1, NSUN5, CNGA3, SLC37A2, HAS3, ZNF621, ENSG00000235926, N4BP3, SPATA45, ENSG00000188314, DTL, RSPRY1, TMEM132D, AL162497.1, RNU6-501P, EXPH5, AGO3, TIMM23, FUT3, ADH6, ELMO3, DAP3, SH3RF2,
ENSG00000269181, ENSG00000276722, ZNF687, LINC01103, ENSG00000272078, PTPRE, HADHAP1, GCFC2, PLSCR1, AL080276.2, TRIM39, RPL7AP81, LOC105372187, RNF139, MT-TR, GTF2IP1, ENPP6, PLEKHA2, TMEM235, ETNK1-DT, MIR1229, LRCH1, ENSG00000254014, TMEM151A, ENSG00000255161,
ENSG00000280423, LOC101929269, NPTX2, ZDHHC8, UTY, WFDC6, DSCAM-IT1, PDLIM1, TSG101, EEF1A1P4, MBD4, RN7SL865P, ENSG00000280168, GTF2A1L, AC004233.1, NME1, RPL24, NHLRC1, SIGMAR1, L2HGDH, ENSG00000272677, TMEM116, RASL10A, DNAJC19, LOC100420775,
ENSG00000255679, C1QBP, PROCR, HAGH, RPSAP71, RNF40, RNU1-16P, ENSG00000223473, ENSG00000229672, NRXN3, ZRSR2, TCHP, ARF4, RNU4-39P, DOCK4, MANEA, GULP1, TAGAP, SACK1B, ENSG00000272927, VN1R66P, MRI1, ARMH3, RPS7, TCP1P3,
PCED1B-AS1, ENSG00000270814, FZD8, MPC2, NTRAS, RPSAP62, ELOVL7, PIH1D2, EIF2AK3-DT, ENSG00000249240, LOC124900432, SRRM1, ATRNL1, ENSG00000223635, AC105389.1, LOC101927093, SLC44A3-AS1, LOC105374235, LRRC8A, INSYN2A, ENSG00000256030, NUDT13, IL12A, ENSG00000279599, ENSG00000272205,
KCTD13, LOC124900473, RNU6-960P, KIF13A, ARB2A, FAS, RUNX2, LOC105372132, ZMYM5, HMGN1P17, RORC, STEAP2, SRSF3, TEX22, ENSG00000237863, NGFR-AS1, PPFIA2-AS1, ENSG00000282199, PIP5KL1, KHDC4, ENSG00000214796, NUP62CL, ENSG00000254780, BRD9, ENSG00000226386,
MIR615, ETV4, LINC02744, ENSG00000256861, APOC1, GRIN2A, LOC100506474, SMCHD1, RNU6-1301P, IRAK2, COG2, RIPK3, RHBDD1, AC104985.1, KANSL1, GSX1, AL031600.3, LOC100420205, AC027031.2, LOC124904039, SFTA2, TUFM, SLC22A23, KBTBD12, ENSG00000271071,
GARIN6, ZNF785, MPO, ARHGAP15, GPR150, LRRC8D, HAUS7, NBPF21P, RMP64, RPSAP17, IRF6, TBX20, ENSG00000258336, FASTKD5, ENSG00000256825, ERICH6, ENSG00000252850, CORO7-PAM16, PTK6, TMEM259, RND2, RNU2-4P, AC007663.4, BCAR1, C8orf76,
MIR1255B1, CDH7, CRACR2B, SLC35A5, ZNF594-DT, DKK2, AUTS2, TTLL9, SENP5, VDAC1, FOXN3, CCR8, AC022165.1, HAUS8, AL592424.1, IFT54, ZNF683, SNTA1, UNKL-AS1, PBK, EIF4A2P4, ENSG00000279536, R3HDML, SERPINA4, LINC02160,
CHRDL2, CASS4, MAPK9, ENSG00000271959, LOC124904715, ENSG00000188399, LYPD3, AP001922.3, SCRT1, B4GALT4, ENSG00000273062, ENSG00000257683, MGAT5, ASAP1, KRT17P3, NOLC1, AC109495.1, ACYP2, ENSG00000273137, ENSG00000235013, CCT6P1, VPS28, CHAC2, MIR587, PDK3,
VAT1L, PAMR1, ENSG00000236617, RNU6-171P, AL713965.1, CEP43, RPL19P15, OSBPL10, EVA1A, AC097461.1, TMEM53, EIF2AK4, IL18RAP, AC008734.2, EIF2AK2, SOCS1, CTDSPL2, MCFD2, HHATL-AS1, LINC03057, AC115099.1, POC5, SLFNL1, CDK18, PHF3,
ENSG00000278891, ZSCAN22, STARD13, LRIG3-DT, ENSG00000220666, TTC39C, CREBRF, CCZ1P1, RNU6-503P, COBL, ENSG00000141858, PSORS1C2, AL031123.2, SPATA6, RN7SL649P, MRNIP, LRP5L, VTI1A, AC092119.2, MIR188, HILPDA, PURA, LTB4R, ADPGK-AS1, IL27RA,
BAIAP2L2, CCDC13, POGZ, FXYD7, OR5K2, SPATA3, PLXNB2, SCN10A, SEC31B, RAB11A, IPO9, DNAJC5, STEAP1B-AS1, AC145207.1, ENSG00000233951, BEX2, AKAP17A, TERT, ENSG00000225727, TMEM94, ENSG00000240875, ENSG00000249881, ENSG00000278802, OBSCN-AS1, AGTR2,
RNF103, ROR1, CCDC154, FGF5, RFWD3, STRADA, BRMS1, ENSG00000253294, ZNF502, CCNL1, AGO4, LRRC10B, ENSG00000261130, CHN2, RHCG, GABBR2, KLHL20, LOC100422528, LOC105375115, USP3-AS1, AC055716.3, AKR1B10P2, SYT1, AL844908.1, ENSG00000253079,
ENSG00000105793, ARL4D, PM20D2, APP-DT, COPS9, SNHG1, PYGM, TUBA8, MTHFD1, XPO1, AP003354.2, KIAA1549, RTKN2, MIR619, SLC25A12, ENSG00000259430, TMTC2, GPCPD1, SLC16A11, CFAP96, ENSG00000218713, TAF2, RNU6-680P, COQ10A, ZNF266,
BRIP1, INKA1, IFIT5, AFTPH, ENSG00000177418, MIR5696, AC113361.1, CT75, ENSG00000247199, PAIP2B, SCN2A, KCNJ15, NDUFB5, ENSG00000264138, ENSG00000269037, YWHAQP5, IFIH1, LINC01989, UBQLN1, ENTREP3, LINC01366, MASP1, SLC39A14, KMT2A, NPEPPS,
Z94721.1, LINC01523, CCDC86P2, NARS1, SNORD84, HAT1, SPATA21, TRIM5, ENSG00000259786, ETNK1, AC092332.1, ZFR, ENSG00000214178, MYCBP2-AS1, ENSG00000227307, MILIP, ELOA, LOC124906685, ENSG00000254985, RPL31P55, ENSG00000243674, LOC124904863, RIF1, ENSG00000241439, CNN3,
AC120498.10, CYP2C19, RAB3IP, LINC02074, IGHV3-33-2, BBS7, WDR46, ENSG00000275386, ENSG00000261437, ENSG00000275254, ENSG00000283627, LOC729732, LOC105377155, RCOR3, TTC17, RPL23P8, TMEM185A, THOC2, MRPS33, MRE11, INSIG1, GSTCD, AC121338.1, AL606970.2, NEU1,
AC025048.1, AC018766.1, RAPGEF4, ESCO2, AL158832.1, ARFGEF2, AC044839.3, ENSG00000253413, REXO4, ERFE, AC137936.1, TET2, HMGN4, SDCCAG8, STRIP1, MNAT1, POLDIP3, AP006565.1, CHCHD4, MYL2, ENSG00000226133, VDAC2, HBQ1, FTLP18, AGBL2,
ENSG00000277129, SEMA3F-AS1, FFAR4, MGAT1, ENSG00000267335, MIR378A, HOPX, TDRG1, NKAIN1, MT1A, ENSG00000214045, ITGA6, LINC00208, STK24, C4orf50, DDX18, Z82243.1, STPG1, KCNE1, ZNF475, MIR3189, EMBP1, PPP1R26, SPATA31F3, MIR1224,
RSPO3, AC034245.1, MGST3, ARAP3, TM7SF3, MAD2L2, SDHAF4, LINC-PINT, IL6R, CRLF2, ENSG00000251639, LOC105375875, ENSG00000267376, ENSG00000234548, TRAPPC8, COPB2, POU4F3, FBXW8, ENSG00000243022, CCND2, PPIB, AL731555.1, UBE2V2, LINC01395, AC008667.3,
MIR6807, HOTAIR, CAMSAP1, RN7SKP34, YIF1A, GABRB1, RBL1, DCTN6-DT, ENSG00000267188, DCAF4, ANKRD23, MID1, NUTM2A-AS1, LINC01497, AC026471.1, FOXN3-AS2, TDRKH-AS1, LINC02931, COQ4, ENSG00000275725, SLC29A1, AC078852.2, LOC124900637, RN7SL493P, ADCY7,
PRRT1, SLC15A3, CYP2F1, ENSG00000258256, WARS2, MIR1915, LINC02965, ENSG00000236333, RAB11FIP4, PPIH, SIX3, AC006487.2, ENSG00000279036, CAD, LOC100505774, LOC105369728, ZNF517, HOXD12, ENSG00000261416, FANK1, OTOP3, NSMCE4A, LINC01979, DEMA1, TXLNB,
TRIM26, FBXL4, PUF60, WNT1, SCTR, LINC00881, ENSG00000277466, ENSG00000213536, RPSAP2, SDHD, AC145207.7, PRKCSH, TBC1D32, LINC01485, H2BP7, MED19, ENSG00000283563, AL133247.1, CST7, SNRPA1-DT, ENSG00000225530, TAF1, CAPN12, LOC100421402, GSTM4,
IGHD5-12, TBX5, EPB41, PGGT1B, KCNIP1-OT1, ZNF428, SPTSSB, RYK, CEACAM22P, MRPL30, NECAP2, LINC02118, AC104129.1, BEND3P2, TMEM14B-DT, CASP8AP2, C2, PLCE1-AS1, SMARCA4, ENSG00000263020, CILP2, ENSG00000230564, HEY2, PACRG-AS2, MIR562,
PTPRD-AS1, LINC01502, ATP6V1B2, ITGA2, NUMBL, AQP2, AICDA, EDAR, SEC23IP, VN1R105P, LIPT1, WHR1, PLAU, ENSG00000279650, ENSG00000265469, ENSG00000182109, SMIM17, ZNF70, LOC93429, LOC124900259, RPL3P1, BTBD6, NLGN4X, ST7-AS1, OR3A1,
AC124283.1, PCNX4-DT, HEATR3, PP12613, MALT1, IGLV5-48, NAA50P2, MEGF8, ENSG00000259023, ZNF438, RAB15, LINC01682, PXN-AS1, NRIP1, MIR4311, ZNF619, ENSG00000263781, MARCHF7, ENSG00000279865, DUSP9, LOC124900521, NUDT16-DT, ENSG00000145391, MRTFA, RPL26P11,
ALAD, SUB1, CDC7, MSS51, HPRT1, AC233266.2, AC005391.1, AC004702.1, DEGS2, TTF2, AC007250.1, CDC6, ENSG00000225979, MTARC2, ZNF442, ENSG00000238242, BOD1L1, PMEL, EDDM13, ENSG00000283214, LRRC37A3, RASSF3, BSG, NDP, PTGDR2,
MYF5, DPEP2NB, AC010745.3, NIPA2, PLEKHM1P1, PTK7, LRP1, CEP70, MUTYH, HNRNPA1, PARP11, MIA3, CACHD1, ENSG00000216621, ENSG00000225448, CXCL12, PROP1, ENSG00000158169, LOC105370802, ENSG00000224318, SGPP1, DDX19A-DT, AL450003.1, DBNDD1, PPP1R9A,
TMEM132A, LOC100422614, LNP1, RPL10P9, GBP7, ZNF629, ZNF611, AC027601.3, HSCB, FBXO17, ASPSCR1, GPANK1, ENSG00000279130, NUDT7, RPS3AP47, ZNF347, ENSG00000252238, DENND1C, MYOM1, AP003385.3, FRMPD2, LOC124900380, EOGT, TMEM45B, LOC112267977,
FLJ20712, ENSG00000248578, NBEAL2, PIH1D1, EFCAB10, MCM4, PRKCE, LOC124903026, AC020765.2, HIGD1A, DHX16, STX5, AC096996.2, ENSG00000256450, GABARAPL1, TIMM44, AC090630.1, AL022322.1, STIM2, ELAVL2, MSH5-SAPCD1, RIPOR2, SNX30-DT, ENSG00000227363, LOC100967223,
ENSG00000246250, ADAM33, RN7SL340P, OR7E163P, KCNC3, ENSG00000255965, TMEM147, U2SURP-AS1, APBA1, POLH, AC005785.1, EIF4G3, ENSG00000279992, RNU6-609P, ENSG00000240804, ENSG00000184220, SLC47A1P1, TMEM221, ZIK1, TNR, MEF2C, MRPL50, ANO2, FXR1, WHSC1L2P,
SPTLC1P5, LINC02790, GPRASP1, VAV1, HLA-DMA, ELOB, LINC02772, RETREG1, MRPL10, NDUFA12, FLG-AS1, LINC03040, AC020891.3, TMEM121, ZBTB26, ZMPSTE24, CTDNEP1, SPATA3-AS1, G2E3, CNTROB, ENSG00000259934, CFAP206, RNU5A-8P, H2BC12, RNU6ATAC9P,
KSR2, HYMAI, ST3GAL1, IGLC6, HAR1B, MTND5P30, FMN1, DNASE1, GALNTL5, ENSG00000239332, ENSG00000234513, STYX, LRRC61, AC144450.1, RLIM, ESPL1, SH3TC2, IFITM2, BEST2, ENSG00000278593, PM20D1, GNMT, AC093248.1, ENSG00000249689, ISL2,
CD1A, RBM45, ASB15-AS1, CDKL4, LOC101927769, MIR4322, FOXL2NB, PRAME, CLSTN1, MCF2, ENSG00000258623, ENSG00000224825, PSME2P5, KLK10, S100A7, GPR15LG, CPT1A, AC096649.1, USP46, FRY, AURKA, CDK5RAP3, ENSG00000244513, ENSG00000235082, ENSG00000229068,
LOC403312, ZNF165, AC021534.1, FXYD5, GAR1-DT, WFDC10A, FNIP1, ANKRD20A18P, GCSH, AL445237.1, ENSG00000271581, TOP1, RPS3AP9, ENSG00000275585, TEDC2, ENSG00000230703, DCTD, APPL2, SPTBN4, PSTPIP2, EWSR1, COX6A2, CDC37L1, AC024028.1, ENSG00000277553,
ENSG00000248374, AC022364.1, PSIP1, PARD3B, ENSG00000280163, WWC3, KCNB2, CCM2L, ENSG00000280309, ENSG00000233672, ENSG00000241202, ENSG00000271855, C19orf81, GNB4, APBA3, BCLAF3, RNU6-247P, ENSG00000231280, LINC01864, SH2D3C, ENSG00000234169, ENSG00000279842, ANKRD16, PALM, TGIF2,
YRDC, XPO7, CSNK1G2-AS1, ENSG00000272086, SIRLNT, ACBD3, DYNLT3, ENSG00000250417, UBTD1, SYNC, PIWIL2, NFATC2, CYSLTR2, CTSS, ASPNAT, MIR4491, GJC3, AL160290.1, ODAD3, CYBRD1, ENSG00000254966, PRKN, MARCKS, ANKRD36B, SAFB,
GNG2, EBI3, ABTB1, ENSG00000229715, TSHZ2, CASP4, FCRLB, AC073389.1, PAPSS2, PLIN5, RPAIN, DIS3L-AS1, CAVIN2, MIR616, LRRC2, LLPH-DT, SLC12A9, LOC107984918, ENSG00000237259, ASAP3, PSMB3, RMDN1, ENSG00000224505, TSPAN6, KCNE4,
ENSG00000258675, AC118755.2, AC007495.1, UBXN8, ENSG00000269130, CHI3L1, ZNF235, AC138028.3, ZNF551, RN7SL35P, CLDN7, LIX1L, SUGT1P4-STRA6LP, CEMIP, SLC2A4, PEX11B, NCAPH, GPSM1, AC007336.2, NSUN7, CARD8, SESN2, EXD2, MLH3, U2AF1,
ENSG00000263312, LINC01922, MTF2, LRCH4, ENSG00000273724, MRPL32, MRPS16, ENSG00000219784, TM2D1, OBI1, RAB40B, STXBP2, MT-RNR1, PRELID1P7, RPS15P1, DTNA-AS1, PRRT1B, HAVCR2, STUB1-DT, LOC124903372, DAB2, DNAH11, H1-7, DMC1, SLC36A2,
PPFIA3, MRGPRG, GLUD1P3, AC026316.3, USP51, MUC22, OCIAD1, AC097381.2, GARIN3, ALOXE3, IK, OSBPL11, ENSG00000255257, NIPSNAP2, ENSG00000254013, ARHGEF5, BACE1, ENSG00000239944, UBA5, ENSG00000278913, RAB38, CARMIL2, DGCR10, BAIAP2, FASTK,
ZNF528, MYO1C, NQO2, ENSG00000227682, SMPD3, CD226, CSNK1G3, TMEM105, THAP12, ACBD4, LOC105370024, ENSG00000279905, AC006148.1, ENSG00000203435, SORBS3, ZNF444, TCL1A, GABRA3, INPP5F, ENSG00000250564, DCAF12L2, AC009139.1, AC010680.1, ENSG00000283143, LOC442497,
AL133215.1, NR4A2, CKB, MIR921, H2AC1, RN7SKP15, TUBB8P1, TRIO, DGAT2-DT, ENSG00000237804, ENSG00000200741, MS4A15, RGS5, ENSG00000231386, LOC124900324, CEACAM6, NENFP3, DCTN1, ICMT-DT, LSM6, PTBP3, AL121944.1, ZNF627, ENSG00000229766, CDH18,
TOR3A, ENSG00000258568, EFNA3, CROCCP3, CCAR2, PAX8, ALG2, ELOAP1, CYP26C1, MTMR11, SNAI3, ATAD3A, NAA20, ENSG00000225011, CDRT15P3, AGTR1, FAAH2, TMX2, ENSG00000275038, RAP1GAP, AC104564.3, LINC02303, MED4, ENSG00000279674, TWNK,
ZBTB5, PILRB, PLOD1, OR10G2, ODR4, RSRP1, AP000640.1, CYB5D2, LRRC71, C11orf24, ENSG00000230918, ENSG00000279886, CARS1, AF067845.5, MTM1, ACADVL, SOX7, AC008655.1, HEXD, ENSG00000224043, AP000697.1, ZEB1, ENSG00000228572, KCNK6, ABCA3,
ENSG00000257355, ELK1, ENSG00000283619, USHBP1, ENSG00000249085, GANAB, RSAD2, PITX1, TRMT1L, MIR641, LINC01902, WDR87, LOC101928708, AC010719.1, ENSG00000241353, QTMAN-AS1, SH3RF1, HNRNPH2, KDM4A, ENSG00000231613, RN7SKP116, CD151, AC004817.3, DGCR6L, KATNB1,
OR7E1P, SLC1A3-AS1, STT3B, OLFM4, DCUN1D2, ENSG00000227728, STX18-AS1, ENSG00000260927, TEP1, CLSPN, INPP5D, TDP2, FZD4, AL138885.2, LINC00324, ENSG00000248406, LINC01304, AC026401.2, CST3, JPH2, TMEM161A, ENSG00000272384, VAV2, EPB41L4A, KEAP1,
ENSG00000273432, IGHG3, POLR1HASP, DUX4L28, GPR19, TRMT2B, MIR4255, LINC00968, APIP, LOC100288001, TRAV27, MGC27382, KDELR1, MUC5B, POPDC2, IGKV1-8, TTC23L-AS1, AKAP19, ENSG00000255121, DCAF13, LNCMB1, ENSG00000240122, PRSS2, AF067845.4, ENSG00000234233,
AC022007.1, CNOT3, GLOD4, SHF, ENSG00000245750, ENSG00000063587, BRCC3, KIAA1586, ZNF35, SPRY2, UHRF2, ATP6AP1, SPRY1, MAFG, CFAP298, RAB6C-AS1, AC104119.1, LRIG1, ENSG00000245261, RN7SL795P, PHB1, AMPH, LRCH2, ACSM1, NUCKS1,
ISM2, ENSG00000280233, NFE2L2, GDA, ENSG00000238018, ENSG00000213236, WNT10B, ENSG00000111780, CSAD, CTNNA3, SLTM, ITSN2, ZNF638, GMPS, LINC00051, OSTCP2, ADNP, FMNL3, FLNA, C21orf58, RPS27L, ZC3HAV1L, RASGEF1C, VPS26B, LOC124900193,
PPP1R12C, DNAJB6P1, RNY1, LINC01398, SNAP91, KAT6B, IL18BP, MYL6B, SLC8A3, MNS1, ENSG00000233018, RPL36A, GPR180, RNU6-561P, AC003687.1, UFSP1, ENSG00000263063, ENSG00000258401, AL035420.3, PMVK, NUP188, EFCAB6, RIMOC1, CEP68, ENSG00000260328,
ENSG00000234967, AC006483.2, UQCRB-AS1, ENSG00000272639, FTCD, ENSG00000249352, ASB1, SNORD115-23, PPP6R1, UNC93B6, MIR148A, ZNF518B, S100A10, AC010980.1, ENSG00000245322, MIR141, ENTPD7, AL353732.1, TMEM234, RPL32P13, NREP-AS1, LARP1B, NEUID, AL590666.3, MIR1587,
ALKBH4, GJD2-DT, PRIMA1, SEPTIN7P7, DENND4C, TOX2, ZBTB7C, AMY2B, ENSG00000271758, MEX3C, ENSG00000196593, WDR81, MIR4530, PDZD8, AC004528.1, ENSG00000205312, ENSG00000240708, SLC25A52, ATE1, GDAP1, MKNK2, BAG2, WASHC2C, ENSG00000272146, GEMIN4,
ENSG00000264659, STAM-DT, AC005586.2, ARMCX1, SNRNP35, GPR37L1, KRT81, AL161772.1, AC092720.1, ENSG00000232502, IQSEC3, POLR2F, SRPK2P1, RNU6-1053P, MFAP3, NOL12, ENSG00000223745, ZYG11A, PHIP, SLC25A25, UBE2QL1, CCDC82, AL513327.3, ENSG00000251301, ERAP1,
DOK6, ZNF138, ENSG00000139323, FAM237B, AP000547.3, ITFG1, ENSG00000268326, AC097468.3, LRP11, HDAC3, RNU6-1050P, ENSG00000223723, EMILIN2, COIL, SNHG26, MIR1205, FOSL2-AS1, ZFYVE9, CFAP90, PDCD5, MAGEE1, ENSG00000270713, LBHD1, SLC41A3-AS1, CPA1,
IGHV3-52, AC005041.3, ITGA11, AP000757.2, ENSG00000274310, UBE2Q1, DDOST, ELOVL5, GP2, CCT2, OR2S1P, ITGB1-DT, SNX1, SEL1L, RTN4, KYAT1, ZNF431, ACSF3, MDN1, RN7SL301P, GHSR, AC134349.1, LINC01307, TSPYL5, AOX1,
SMG7, AC126773.6, ZCCHC4, AC112236.2, PPIL4, STX5-DT, APOBEC3D, SIPA1L2, GPR107, ARHGAP29-AS1, IGKJ4, SH3BP2, AC005625.1, RNU1-55P, ENSG00000264289, TNKS2-DT, STXBP5, MBD6, LRRC8C-DT, LMF2, LRRC52-AS1, FAM117B, BCLAF1, AC008686.1, ENSG00000213701,
ENSG00000270475, AC022382.1, ENSG00000235189, ZNF541, RNA5SP90, ZNF519, AGXT2, LEF1, ENSG00000234460, RNVU1-19, CTRB1, WNT9B, MT-ATP8, ITIH4-AS1, CFAP99, TARDBPP2, GCA, ACYP1, GAD2, ENSG00000280987, ENSG00000276670, LRRC56, FAM53A, AC007663.3, CRCT1,
MIR3147, LINC01703, TNRC6C-AS1, THAP12P5, AC103952.1, RANBP3, NMB, AC245088.2, CSTF3, INF2, ENSG00000228757, ENSG00000248517, ENSG00000279539, AL732314.4, RPL19P4, ZNF136, CELSR1, SNORD101, DPY19L2P2, FLNB, ENSG00000279601, AL035404.2, TARS2, PAGE4, RAD18,
RN7SKP114, RPP38, NAXE, MTMR7, ENSG00000277142, FLT3LG, LINC01907, CLCA2, SELL, TGM2, NEURL4, TREX1, FSTL4, RHOH, LINC01875, AL451007.2, TJAP1, FBLN7, ENSG00000267751, RASL10B, ENSG00000281641, NSA2, MARCHF11-AS1, PFDN2, ENSG00000248538,
RAD21L1, LINC00951, LY75-CD302, RNLS, HMGB3, ATP6V0A4, HTR5A, GATA6, PLCG1, ENSG00000237609, IL17RA, PJA2, APEX2, RNA5SP257, MARCHF1, PCAT7, AC082651.4, ID2-AS1, GUF1, DCAF11, ATCAY, PCP2, NAGK, LINC02985, MAP3K4,
AC012363.2, ENSG00000159216, LIG4, C1orf21, RP1, CSNK1A1, LOC284798, HBEGF, H3C1, ENSG00000283590, ENSG00000236146, AC017104.1, ENSG00000233352, SCAF4, AFP, ENSG00000270316, ENSG00000237008, MPP2, CCL3, DNAJC2, ENSG00000272297, ZNF311, NDUFB7, SLC16A5, C5orf24,
ZDHHC7, LDLRAD4-AS1, ZDHHC14, SEMA6D, ENSG00000228510, C16orf86, CDCA3, TRBV28, CD83P1, AC097639.1, CRABP2, EBLN3P, NEPRO-AS1, AC012313.7, AMIGO3, WNT2B, TAF8, AL049874.3, SEC14L1, LOC101928940, BLM, ENSG00000226886, ENSG00000245156, NOP58, SNAPC4,
RPS12P15, SERTAD4, AC007834.1, METTL4, NECTIN3, TANC2, HOXD4, SLC6A17-AS1, PTAR1, CD276, CEP192, NFX1, NRBF2, CWH43, ENSG00000250913, NCAPG, LOC102723544, WDR35-DT, SLC25A40, DUSP18, AC005618.2, IFT43, MYLK, ENSG00000267022, AC010424.3,
NABP1, RN7SL448P, RPL17P1, SOX11, SENP1, AC092142.2, LINC01756, CLTB, PRKD1, ENSG00000228393, TC2N, TADA3, PRRC2C, QTRT1P1, CLEC16A, ARRB2, TMC4, ENSG00000232409, AC092119.3, ZDHHC1P1, PDAP1, MIR34AHG, PTH1R, SLC43A1, PSMD10,
NPTXR, ENSG00000257155, ENSG00000259404, RNA5SP113, ZNF677, AC023389.1, ENSG00000152926, HLA-DPB2, MIR1910, SDAD1P1, LINC00237, ZBTB16, APOBEC3G, ENSG00000230118, TCERG1, RALGPS2, GPER1, GPR156, ELAVL4, C16orf46, ENSG00000262636, ENSG00000240535, ENSG00000230964, ENSG00000255109, NTRK3,
ENSG00000255122, ENSG00000255704, TMEM150A, LUM, CHAD, BPIFB9P, BNIP3P47, AC005692.2, PICALM, UNKL, RANBP3-DT, CDC23, TM9SF1, ENSG00000278951, PART1, AC087521.1, ENSG00000256237, SPATA17, TRIQK, ENSG00000230043, ULK4, PTGER3, GTPBP8, AL391869.1, S100B,
POLR2LP1, ALDH7A1P2, ZNFX1, DUSP13B, TUT4, ZNF225-AS1, CTAGE1, UXS1, RNPEP, CELF2-AS2, ENSG00000259300, ADCY6, CBX3, ARHGEF11, IQCJ-SCHIP1, JUND, ENSG00000220347, SORCS1, RNU6-567P, PPP1R26-AS1, EIF2B5, YARS1, RNU6-403P, MIR3621, RN7SL2,
MED30, ZNF395, AUNIP, CCDC88A, PSMD1, ARHGAP44, MIR645, GPR171, ENSG00000232603, ABHD6, MRPL35P1, ENSG00000231381, NCKAP5-AS1, TRIM44, ENSG00000246095, INAFM2, RGMB-AS1, EPB42, C8orf44, YWHAB, BGN, SLC38A1, KCNK13, FRMD4A, METTL3,
MIR212, CATSPERE, MIR550A1, RB1, LCMT1-AS1, ATP1B1, TUBAP14, DNAL4, PNPLA1, SRD5A3-AS1, AC137579.1, AP003718.1, FAP, AFF4-DT, AL080313.1, ENSG00000259720, EPHX1, SGSH, AL132801.1, GRAMD4, LOC105371143, GOLPH3, EXO5, CCDC172, LINC02817,
DDX31, SUN1, NOTUM, AL390816.2, GIPC2, MIR4292, KIRREL3-AS3, RPUSD2, MRPL44, SSRP1, ENSG00000250391, ENSG00000225415, AC133550.3, GNG11, MIR1208, TOLLIP, ENSG00000226468, WDFY3, ENSG00000231160, NEUROG3, ENSG00000248999, LRRC37A11P, ENSG00000228512, ENSG00000283528, WASF2,
AL023806.1, FBXL5, AC067930.1, ENSG00000225797, MRPL41, MTND2P7, CSNK1D, ATP2B3, SOBP, ZNF217, CACNG8, AC002456.1, ENSG00000242411, LINC00606, CHSY3, ENSG00000261002, CASC23, ASB16-AS1, AP000936.1, DOCK7, ENSG00000279638, ISYNA1, AKR7A2, ENSG00000249808, RNU6-895P,
TLN2, SP8, UCK2, PSD2, NACAP8, IQSEC1, KCNK2, DNAJB8, BMP15, VENTX, IGHV3-76, DEFB118, TEX101, ENSG00000203321, ENSG00000240052, GET4, C15orf32, CHRNA4, RPL31P4, TRAJ17, AC114808.1, ENSG00000253549, FBXW4, SLC44A5, MIR218-2,
ENSG00000234896, ZDHHC4, RN7SKP276, SEMA7A, TRPC6P7, RNASE9, DSTN, AL035427.1, MT-TC, LOC100130548, ENSG00000257402, CNPY2, ENSG00000227589, NATD1, SLC5A5, ENSG00000249116, EFCAB11, H2BC18, LOC124904882, AGO2, AC040977.1, ENSG00000251038, FGF12-AS2, MBLAC2, DIAPH3,
IGLV2-8, ENSG00000226330, LINC02723, MSTO1, C1orf159, ACTA2, AL138895.1, ALG10, MIS18A, ENSG00000259136, ENSG00000227910, RNA5SP334, SOFU1, ENSG00000242073, SDC2, HOXA2, WWC1, C19orf48P, ENSG00000266227, ENSG00000261242, AC130456.4, LCE1C, IGHD5-18, MESTIT1, H2BC15,
ENSG00000279546, MIDEAS, AC008738.7, SV2B, RPS24P6, AL390860.1, EPS8L1, LINC02872, TPMT, PYGO1, PPP1R15B, RPL37AP9, FBLL1, SKIDA1, CLEC20A, PIGM, MIR6790, SCPEP1, LOC100132659, HUNK, FXYD2, TUBB8P2, AC002091.1, ENSG00000237797, EBF4,
MYOT, PRR29-AS1, METTL17, NLK, PASK, CCDC9, RAP1GDS1, LURAP1, GLIS1, RN7SL18P, ENSG00000249741, TRMT13, RARRES1, TMEM266, ARHGAP27, ENSG00000263884, FMOD, PRR36, CEACAM20, PC, MCM8, AL121612.1, MTIF2, PAPOLA, PDE8B,
RNF187, ENSG00000224441, ENSG00000234713, BAALC, FIS1, BZW1-AS1, LMO1, RNU5E-4P, LOC105372738, SLC17A6-DT, ENSG00000278928, RNU2-37P, TXLNG, ENSG00000261395, MIR4453HG, ZC4H2, EIF2S1, HAMP, AP003476.1, ESYT3, NR1D2, PTGIR, AL663074.1, LOC102723413, LGI1,
S100A9, AL035701.1, ASIC1, HSPB1, RBM24, PPM1D, KIF21B, ENSG00000246982, SLC35F1, KRT8P12, CYCS, KCNG1, OSGEP, PKP4, ENSG00000231069, ELN, ZNF805, PHF11, ZC3H6, KRT73, SLX9, TMEM120B, ENSG00000169084, ENSG00000274468, AC004969.1,
SLC22A1, FPR1, EPHB3, AL021920.1, ENSG00000249834, PAM16, TIGD4, LEFTY1, ENSG00000223946, COL8A1, ZNF691-DT, LOC102724220, ENSG00000233438, DDX49, ARCN1, LRRC37A5P, LOC124900378, SCNN1G, MED21, PDILT, TEDC1, MTND2P28, CERCAM, ENSG00000225603, RPL34P29,
CHST6, UCMA, MIR6080, ENSG00000280196, XKR4, AC078802.1, EPB41L3, ENSG00000260170, GNG8, ENSG00000225400, LINC00612, CCDC78, ENSG00000231503, PGP, ENSG00000228683, LOC105369187, POU4F1, LRRN1, ANO8, SAP30L, RNU6-396P, PDE9A, CFAP61, RAPGEF2, SEC61A1,
AC099482.1, PICART1, ENSG00000237929, CDR2, LOC100506271, VCAM1, BUD31, NFKBIZ, AKT2, GPSM2, IFT20, RPS20, MTND4P21, AC022778.1, AL450306.1, ZFPL1, LRRC3B, MALAT1, KCNC4, ANTKMT, SIX1, HEXB, ZNF93, FST, PSME1,
ENSG00000270385, RPS26P46, P2RX2, TGFA-IT1, LAIR1, GLRX5, ZNF487, IAH1, ENSG00000254779, LINC00323, ENSG00000259669, CEACAM5, AC008537.4, ENSG00000261863, ENSG00000236080, ENSG00000279586, ENSG00000225253, OAS2, CCL15, LINC01266, LINC00852, CAPN9-AS1, AL158151.3, DNAJB4, KCNIP1,
FAM169BP, IRF3, TMCO1, AC087280.2, AP000282.1, SNRPD2, AC024575.1, WNT16, AC087239.1, SSX2IP, C1QL4, ASB17, MC3R, ASPM, ENSG00000187952, STAM2, VANGL1, ENSG00000230084, HACD2, AC011374.1, CPA3, MIR1289-2, USP33, EIF4EBP3, ENSG00000223349,
GBP4, C2CD4B, ABCC6, ENSG00000188365, FBXO40, CU104787.1, ATP13A5, HROB, WNT5A, STOML1, CS, SF3A3, SPRED3, FAM111A-DT, MAD1L1, IL20RB, SAT1-DT, PDGFB, PRKAR1A, SLC35E3, MYO3B, MUC12, RASAL3, PES1P1, ENSG00000249330,
CHMP4C, MTCYBP33, OSBPL9, RAD23A, JAG1, ENTPD1-AS1, LOC124900559, AC109462.1, MYT1L, AL359636.1, FAM229B, UPP1, OR14J1, PTPN2, PPWD1, ATP6AP2, HOXD10, MICAL3, IFT88, PODN, AC002368.1, MIR638, DYNLT5, PGLYRP4, DEGS1,
MDS2, LILRB4, ING1, TMEM198B, NPLOC4, ILRUN, SLC7A7, SSR1, MTDHP2, AC078850.2, MAP3K1, MIR548AI, HOXC8, MICU3, FAM13C, ZNF121, INO80B-WBP1, CLPTM1, THEM5, Z98752.4, FAM151B-DT, TAS2R38, ENSG00000283529, GPX3, BOLL,
PET117, ENSG00000242686, LINC02210-CRHR1, WDR70P1, PCIF1, AGTPBP1, TMEM123-DT, FKBP1A, LINC01010, ENSG00000250666, ZMYND12, AC040934.1, AL590483.2, IMPDH2, SEMA4G, RNF123, HIPK2, ENSG00000257343, PRDM12, ENSG00000225582, SEPTIN7, MIR598, AL049541.1, ENSG00000169253, ENSG00000225292,
SNRPE, PLEKHN1, BARX1, ATP10D, RPGR, ENSG00000270488, ENSG00000230428, ENSG00000249844, AL731577.2, MRPL33, TGFBR3, ENSG00000261356, MRPL54, MLECP1, TGS1, CDC16, RFX5-AS1, DGKD, PDE4A, HNF4G, ENSG00000255513, GOSR2, SHC1, FAM162B, RTEL1,
MORF4L2, ENSG00000227465, KALRN, TRAPPC14, ENSG00000184523, CDC42, LINC01414, KCNQ1-AS1, ENSG00000227934, SCN3A, LINC01572, PANK1-AS1, ENSG00000229291, UBOX5, ESYT2, ENSG00000250039, RBL2, EGOT, ENSG00000270575, MAX, GRAMD1C, RNU6-1066P, ENSG00000269737, ENSG00000276185, ENSG00000279160,
GPR63, ZNF714, SHROOM4, STIP1, PPP4R3A, AC012588.1, PHKA1, ZAR1L, SNORD58A, AC010729.2, PRTN3, AL512506.1, ENSG00000283189, ENSG00000279889, ZNF587B, KIAA0930, HCG25, AC017083.1, PDZD11, TPPP3, ENSG00000171570, C11orf91, MYL4, SH2D2A, SFSWAP,
IRX5, SLC26A4, ENSG00000247993, AC003101.2, TACR3, MIS18BP1, ZSCAN29, ENSG00000283224, AC008906.2, MRPL1, ENSG00000197912, ZDHHC20P2, LOC101927143, CUTC, ENSG00000213393, C1GALT1C1, SCCPDH, MAT2A, C22orf23, ENSG00000258647, AC026336.3, BMPR2, AC010487.3, ZBTB43, ENSG00000273259,
RN7SKP54, OAF, MICAL2, TTC13, ENSG00000279069, ENSG00000279691, AC021613.1, ENSG00000263934, LRRC8C, OXA1L, LILRB2, TMEM208, AL022313.2, C11orf97, ENSG00000253481, RBM17, GPHN, INTU, ADGRF5P1, ENSG00000242953, PNPLA4, SKA1, AKAIN1, CLIC4, ENSG00000270228,
THOC6, RASSF1-AS1, ENSG00000274396, PPP1R11, ENSG00000235036, ENSG00000213888, NUS1, PCLO, LAMP3, LOC100288637, NSG1, ENSG00000228704, PCYT2, LOC105371773, ARL4C, MX2, RDH11, CCDC74A, MAP2K1, SPRED2, OR2B11, UBTFL6, LINC03002, STK4-DT, ENSG00000231424

Factor: SUZ12 (SUZ12 polycomb repressive complex 2 subunit)
